Phenylbutazone
Homo sapiens, Harmonizome dataset HMDB Metabolites of Enzymes

A member of the class of pyrazolidines that is 1,2-diphenylpyrazolidine-3,5-dione carrying a butyl group at the 4-position. (Chemical Entities of Biological Interest Ontology, CHEBI_48574)

Link: http://www.hmdb.ca/metabolites/HMDB14950
Set type: metabolite
Association: protein-metabolite associations by manual literature curation
Measurement: association by literature curation

Genes (7):
- CYP2C9 (cytochrome P450 family 2 subfamily C member 9)
- CYP3A4 (cytochrome P450 family 3 subfamily A member 4)
- PTGIS (prostaglandin I2 synthase)
- PTGS1 (prostaglandin-endoperoxide synthase 1)
- PTGS2 (prostaglandin-endoperoxide synthase 2)
- SLC22A11 (solute carrier family 22 member 11)
- SLC22A6 (solute carrier family 22 member 6)
